# Weill-Marchesani syndrome 4

Organism: Homo sapiens
Source: Alliance of Genome Resources disease annotations
Evidence codes: IAGP association of genotype and phenotype

A Weill-Marchesani syndrome that has material basis in homozygous mutation in the ADAMTS17 gene on chromosome 15q26.

Associated genes (1):
- ADAMTS17 (ADAM metallopeptidase with thrombospondin type 1 motif 17): implicated, IAGP

Identifier: DOID:0061276
Synonyms: ADAMTS17-RELATED CONDITION; ADAMTS17-RELATED DISORDER; WEILL-MARCHESANI 4 SYNDROME, RECESSIVE; Weill-Marchesani-like syndrome; WMS4; WMSL
Parent terms: is a Weill-Marchesani syndrome; is a autosomal recessive disease
